# SITAGLIPTIN

Organism: Homo sapiens
Source: DGIdb

Targets (4):
- KCNQ1 (potassium voltage-gated channel subfamily Q member 1): PharmGKB
- GPR119 (G protein-coupled receptor 119): TTD
- DPP4 (dipeptidyl peptidase 4): inhibitor; ChEMBL, GuideToPharmacology, TEND, TdgClinicalTrial
- GLP1R (glucagon like peptide 1 receptor): PharmGKB
